# PONATINIB

Organism: Homo sapiens
Source: DSigDB
Evidence: approved drug, PubChem bioassay activity

Targets (3):
- ABL1 (ABL proto-oncogene 1, non-receptor tyrosine kinase): IC50 0.00033 uM; IC50 0.0029 uM; IC50 0.0086 uM
- KIT (KIT proto-oncogene, receptor tyrosine kinase): IC50 0.0017 uM; GI50 0.0022 uM
- YES1 (YES proto-oncogene 1, Src family tyrosine kinase): Potency 0.0002 uM; Potency 0.0022 uM
